Organism: Mus musculus
Source: TFLink, small- and large-scale evidence

Targets (1):
Smad3

Transcription factor: Olig1 (oligodendrocyte transcription factor 1)
